Organism: Homo sapiens
Source: DisGeNET, all sources
Class: Neoplastic Process

Score below 0.1, mostly text-mined (39):
- MALT1 (MALT1 paracaspase)
- PRDM1 (PR/SET domain 1)
- BCL2 (BCL2 apoptosis regulator)
- MYD88 (MYD88 innate immune signal transduction adaptor)
- ABCB6 (ATP binding cassette subfamily B member 6 (LAN blood group))
- FOXP1 (forkhead box P1)
- BTK (Bruton tyrosine kinase)
- SPIB (Spi-B transcription factor)
- STAT3 (signal transducer and activator of transcription 3)
- TP53 (tumor protein p53)
- MIR155 (microRNA 155)
- AKT1 (AKT serine/threonine kinase 1)
- BCL6 (BCL6 transcription repressor)
- CD37 (CD37 molecule)
- CD40 (CD40 molecule)
- CD79B (CD79b molecule)
- DDIT3 (DNA damage inducible transcript 3)
- GBA1 (glucosylceramidase beta 1)
- GLS (glutaminase)
- HMOX1 (heme oxygenase 1)
- IL6 (interleukin 6)
- IL10 (interleukin 10)
- IRF4 (interferon regulatory factor 4)
- JAK1 (Janus kinase 1)
- MYC (MYC proto-oncogene, bHLH transcription factor)
- NFKB1 (nuclear factor kappa B subunit 1)
- NFKBIA (NFKB inhibitor alpha)
- NPR2 (natriuretic peptide receptor 2)
- CDC7 (cell division cycle 7)
- ARHGEF7 (Rho guanine nucleotide exchange factor 7)
- SLIT2 (slit guidance ligand 2)
- HDAC4 (histone deacetylase 4)
- BATF (basic leucine zipper ATF-like transcription factor)
- ASCC1 (activating signal cointegrator 1 complex subunit 1)
- FBXW7 (F-box and WD repeat domain containing 7)
- CARD11 (caspase recruitment domain family member 11)
- GCSAM (germinal center associated signaling and motility)
- MIR181A2 (microRNA 181a-2)
- H3P40 (H3 histone pseudogene 40)

Disease: Activated B-cell type diffuse large B-cell lymphoma
UMLS: C1333296
